Organism: Homo sapiens
Source: Enrichr library ARCHS4 IDG Coexp
Set type: genes whose expression correlates most with the named gene across public RNA-seq samples
Resource: http://amp.pharm.mssm.edu/archs4

Genes (299):
TCEA3, TJP3, SERPINA7, SULT2A1, GYS2, ALB, TSPAN15, SCNN1A, STARD10, F9, OTC, CP, SERPINA5, SLCO1B1, GBP7, EPHX1, C3, ELF3, TAT, MYH14, ACSM2B, HPX, ANGPTL8, RAB17, SHMT1,
CLDN3, AGXT, C2orf72, OBSL1, A2M, ADH1C, AMBP, C8A, HAAO, ACSM5, ALDH2, ALDH3A2, PROC, LRP5, AHSG, GNMT, HNF4A, BHMT2, CFI, LLGL2, GDF15, RP4-608O15.3, ASL, ESRP2, PCK2,
FGFR4, SERPINA1, CYP2C8, PAH, PRODH2, ITIH4, SERINC2, SERPINC1, P4HB, VTN, GPC3, ADH6, SERPINF2, HYAL1, APOC4-APOC2, FGB, LRG1, GOLT1A, DAO, LDHD, ACOX2, AKR7A3, KNG1, CGN, C4B_2,
MST1, SLC22A7, AGXT2, AGT, GPT, ASGR1, SMLR1, UGT1A3, CYP4A11, ANGPTL3, TRIM15, FTCD, PLXNB1, SEMA4G, CYP2C9, ASGR2, PCYT2, CRB3, C5, F12, MMP15, ARG1, C8G, GLTPD2, EPHX2,
CFHR1, SLC39A5, SLC22A3, APOM, TMPRSS6, UGT2B15, AKR1C4, TST, GAMT, PLG, APOH, CMBL, ITIH2, TMEM176A, ECHDC2, NR0B2, PCSK6, PPP1R16A, HGFAC, SPINT1, MASP2, EHHADH, C6, CYB5A, C2,
AZGP1P1, CYP2A6, LSR, CYP4F2, OPLAH, SERPINA6, HAO1, KRT19, QPRT, FGL1, ALDH8A1, RRAGA, UGT2B10, APCS, UGT1A4, GCGR, CYP4A22, KIF1C, A1CF, EPS8L2, LAMA5, NR1I2, HAO2, PACSIN3, CES1,
F10, SERPINA4, NR2F6, ABCC6, DCXR, UGT2B4, RBP4, HRG, CLUH, BCAM, UGT2B7, MBL2, MST1P2, CFB, SLC10A1, MLXIPL, BPIFB2, ASS1, GCKR, NHERF2, MTARC2, OGDH, GOT1, CLDN1, SLC26A1,
BHMT, APOC1, CPN2, ASPG, GPT2, SLC28A1, DUSP9, CFHR2, F2, FMO3, USP43, CAMSAP3, F7, RP5-966M1.6, SERPING1, HJV, PHYH, C1orf115, AFM, BAAT, PIPOX, SERPINA11, HP, SLC17A1, ALDH1L1,
ALDH4A1, CHRD, HSD17B6, SEPHS2, RTKN, SERPIND1, TMEM141, ANG, RGN, RP11-903H12.5, GSTA1, GNPTG, UGT3A1, SLC38A3, VWA1, PROZ, GJB1, APOC4, ORM1, ITIH1, ACOT12, PCBD1, ITIH3, SLC2A2, SLC25A47,
CYP7A1, ACAA1, HGD, UGT1A9, ADH4, FETUB, SLC39A14, CPN1, SLC13A5, RBP5, POR, TF, COL18A1, C3P1, DIO1, NECTIN2, APOA5, ESRRA, CPB2, GPX2, BAIAP2L1, HPD, SAA4, ABCG5, F11,
ADH1A, RNF128, MAOB, FGA, GGT1, FMO5, CYP2E1, F13B, MAT1A, ABCG8, CERS2, CYP2C18, KHK, GLYCTK, HMGCS2, TMEM37, CHDH, ARHGEF16, SARDH, F5, RTP3, IGFBP1, RORC, ORM2, LBP,
HABP2, ERBB3, TM4SF5, FOXA3, DPYS, CYP8B1, C4BPA, UROC1, DMGDH, C8B, G6PC1, RRBP1, HPR, GC, AOX1, ARSL, PON1, PCK1, EFNA1, GLYAT, SLC22A1, INHBC, REEP6, NHSL3

Set: GPRC5C IDG GPCR ARCHS4 coexpression
